Organism: Homo sapiens
Source: Enrichr library GO Biological Process 2026
Set type: genes annotated to a Gene Ontology biological process
Resource: http://www.geneontology.org/

Genes (41):
AURKB, AURKC, BIRC5, CDC14A, CDC14B, CDC14C, CDC25B, CDC42, CDC6, CDCA8, CENPV, CIT, CSPP1, CUL3, CXCR5, DRD2, DRD3, ECT2, GIPC1, INCENP, KIF14, KIF20B, KIF23, MAP10, MRGPRX2,
OPN1LW, OPN1MW, OR1A2, OR2A4, PKN2, PKP4, PRKCE, RACGAP1, RHOA, RXFP3, SPAST, SSTR5, SVIL, TAS1R2, TAS2R13, WNK1

Gene set: Positive Regulation of Cytokinesis (GO:0032467)
